Organism: Drosophila melanogaster
Source: FlyEnrichr library GO Biological Process 2018
Set type: genes annotated to a Gene Ontology biological process

Genes (46):
- Stat92E (Signal-transducer and activator of transcription protein at 92E)
- Zif (Zinc-finger protein)
- Rrp40 (Ribosomal RNA processing 40)
- E2f1 (E2F transcription factor 1)
- CG8149 (uncharacterized protein)
- Syx5 (Syntaxin 5)
- ecd (ecdysoneless)
- RpS21 (Ribosomal protein S21)
- RpS8 (Ribosomal protein S8)
- zfh1 (Zn finger homeodomain 1)
- ush (u-shaped)
- CG33155 (uncharacterized protein)
- heix (heixuedian)
- GlyRS (Glycyl-tRNA synthetase)
- tin (tinman)
- Ctps (CTP synthase)
- pnr (pannier)
- htl (heartless)
- Gale (UDP-galactose 4'-epimerase)
- Noa36 (Noa36)
- N (Notch)
- asrij (asrij)
- fsd (fates-shifted)
- tup (tailup)
- wg (wingless)
- SmD3 (Small ribonucleoprotein particle protein SmD3)
- CG4036 (uncharacterized protein)
- stwl (stonewall)
- lolal (lola like)
- Pvr (PDGF- and VEGF-receptor related)
- lola (longitudinals lacking)
- Gmppb (GDP-mannose pyrophosphorylase B)
- bip1 (bip1)
- Tnpo (Transportin)
- Adgf-A (Adenosine deaminase-related growth factor A)
- Pen (Pendulin)
- ocm (over compensating males)
- Ser (Serrate)
- mRpL53 (mitochondrial ribosomal protein L53)
- dpp (decapentaplegic)
- srp (serpent)
- prod (proliferation disrupter)
- kuz (kuzbanian)
- Nup98-96 (Nucleoporin 98-96kD)
- hop (hopscotch)
- Antp (Antennapedia)

Gene list: lymph gland development (GO:0048542)
